Coturnix japonica: curated Gene Ontology annotations (part 2 of 2)
Source: UniProt-GOA
Evidence codes: EXP inferred from experiment; IC inferred by curator; IDA direct assay; IEP expression pattern; IMP mutant phenotype; IPI physical interaction; ISA sequence alignment; ISS sequence or structural similarity; NAS non-traceable author statement; TAS traceable author statement

retrograde axonal transport (biological process, GO:0008090)
- NEFL: involved in, ISS

secondary palate development (biological process, GO:0062009)
- WNT11: involved in, ISS

sensory perception of sound (biological process, GO:0007605)
- RIPOR2: involved in, ISS

signal transduction (biological process, GO:0007165)
- WNT11: involved in, ISS

smooth muscle contraction (biological process, GO:0006939)
- GHR: involved in, IMP (part of proventriculus; part of colon; part of crop) PMID:19615411

striated muscle atrophy (biological process, GO:0014891)
- MYOG: involved in, ISS

transcription by RNA polymerase II (biological process, GO:0006366)
- EGR1: involved in, ISA PMID:9501495

translesion synthesis (biological process, GO:0019985)
- PCNA (DNA sliding clamp PCNA): involved in, ISS

tube formation (biological process, GO:0035148)
- VEGFA: involved in, ISS

vascular endothelial growth factor receptor signaling pathway (biological process, GO:0048010)
- KDR: involved in, ISS
- VEGFA: involved in, TAS PMID:7556923

vasculogenesis (biological process, GO:0001570)
- VEGFA: involved in, IDA PMID:7556923

vitamin D receptor signaling pathway (biological process, GO:0070561)
- VDR (Vitamin D3 receptor): involved in, ISS

Golgi apparatus (cellular component, GO:0005794)
- MAPRE1: located in, ISS

PCNA-p21 complex (cellular component, GO:0070557)
- PCNA: part of, ISS

actin cytoskeleton (cellular component, GO:0015629)
- TPM1 (Tropomyosin alpha-1 chain): located in, ISS

apical part of cell (cellular component, GO:0045177)
- ZPC: located in, ISS (part of granulosa cell)

apical plasma membrane (cellular component, GO:0016324)
- RIPOR2: located in, ISS

axon (cellular component, GO:0030424)
- EPHB2: located in, ISS
- GNRH1: located in, IDA (part of nerve fiber; part of median eminence of neurohypophysis; part of arcuate nucleus of hypothalamus; part of preoptic periventricular nucleus; part of paraventricular nucleus of hypothalamus) PMID:3277716
- NEFL: located in, ISS

cell body (cellular component, GO:0044297)
- Q8JH69 (aromatase): located in, IDA (part of neuron; part of hippocampal formation; part of hippocampal formation; part of telencephalon; part of olfactory tubercle) PMID:20188162

cell leading edge (cellular component, GO:0031252)
- CSRP1 (Cysteine and glycine-rich protein 1): located in, ISS

cell surface (cellular component, GO:0009986)
- Ii2 (Thyroglobulin type-1 domain-containing protein): located in, ISS
- VEGFA: located in, TAS PMID:7556923

cortical granule (cellular component, GO:0060473)
- P42662: located in, ISS PMID:22472438

cortical microtubule cytoskeleton (cellular component, GO:0030981)
- MAPRE1: located in, ISS

cytoplasm (cellular component, GO:0005737)
- GAPDH: located in, ISS
- EGR1: located in, ISS; located in, ISA PMID:9501495
- KITLG (Kit ligand): located in, ISS
- P42662: located in, ISS; located in, ISS PMID:22206759
- OPN5: located in, ISS
- D7REZ3: located in, ISS
- CLU: located in, ISS
- MAPRE1: located in, ISS
- CSRP1: located in, ISS
- NXF1 (Nuclear RNA export factor 1): located in, ISS
- RIPOR2: located in, IDA PMID:17825087; located in, ISS
- VDR: located in, ISS
- ZPA (ZP domain-containing protein): located in, IDA (part of oocyte; part of zona pellucida; part of perivitelline space) PMID:19846483
- D7REZ2: located in, ISS
- Ii2: located in, IDA PMID:23370168
- HSP90AA1: located in, ISS
- quPKCI (HIT domain-containing protein): located in, ISS PMID:11029061
- RPS17 (Small ribosomal subunit protein eS17): located in, ISS
- SMAD1: located in, ISS
- Ii (Invariant chain): located in, IDA PMID:23370168
- WNT11: located in, ISS
- CCN3 (CCN family member 3): located in, ISS

cytoskeleton (cellular component, GO:0005856)
- RIPOR2: located in, ISS

cytosol (cellular component, GO:0005829)
- GAPDH: located in, ISS

dendrite (cellular component, GO:0030425)
- EPHB2: located in, ISS

endoplasmic reticulum (cellular component, GO:0005783)
- KDR: located in, ISS
- Ii2: located in, ISS

extracellular region (cellular component, GO:0005576)
- CGA: located in, ISS
- ZPC: located in, IDA PMID:11133688; located in, ISS
- VEGFA: located in, NAS PMID:7556923
- PRL (Prolactin): located in, ISS
- IFNG: located in, ISS
- GAL: located in, ISS
- CCN3: located in, ISS

filopodium (cellular component, GO:0030175)
- KITLG: located in, ISS
- RIPOR2: located in, ISS

focal adhesion (cellular component, GO:0005925)
- CSRP1: located in, ISS

follicle-stimulating hormone complex (cellular component, GO:0016914)
- CGA: part of, ISS

lamellipodium (cellular component, GO:0030027)
- KITLG: located in, ISS

melanosome (cellular component, GO:0042470)
- TYR: located in, ISS

melanosome membrane (cellular component, GO:0033162)
- TYR: located in, ISS

membrane (cellular component, GO:0016020)
- OPN5: located in, IC (part of neuron; part of postnatal subventricular zone; part of pars tuberalis of adenohypophysis; part of hypothalamus) PMID:20679218
- Ii2: located in, IDA PMID:23370168
- GnIHR (Neuropeptide FF receptor 1): located in, IDA PMID:15642802
- Ii: located in, IDA PMID:23370168

microtubule (cellular component, GO:0005874)
- MAPRE1: is active in, ISS; located in, ISS

microtubule cytoskeleton (cellular component, GO:0015630)
- GAPDH: located in, ISS

mitochondrial inner membrane (cellular component, GO:0005743)
- CLU: located in, ISS
- MT-CO2 (Cytochrome c oxidase subunit 2): located in, ISS
- MT-CYB (Cytochrome b): located in, ISS
- MT-CO3 (Cytochrome c oxidase subunit 3): located in, ISS
- MT-CO1 (Cytochrome c oxidase subunit 1): located in, ISS

mitotic spindle pole (cellular component, GO:0097431)
- MAPRE1: is active in, ISS

neurofilament (cellular component, GO:0005883)
- NEFL: located in, ISS

neuron projection (cellular component, GO:0043005)
- GNIH: located in, IDA (part of ventral pallidum; part of preoptic area; part of superior colliculus; part of midbrain cerebral aqueduct; part of dorsal motor nucleus of vagus nerve) PMID:12712318; located in, IDA (part of median eminence of neurohypophysis) PMID:10964719
- Q8JH69: located in, IDA (part of neuron; part of hippocampal formation; part of hippocampal formation; part of telencephalon; part of olfactory tubercle) PMID:20188162
- A0A0F7CWL3: located in, IDA (part of ventral pallidum; part of preoptic area; part of superior colliculus; part of midbrain cerebral aqueduct; part of dorsal motor nucleus of vagus nerve) PMID:12712318; located in, IDA (part of median eminence of neurohypophysis) PMID:10964719

neuronal cell body (cellular component, GO:0043025)
- GNIH: located in, IDA (part of diencephalon; part of paraventricular nucleus of hypothalamus) PMID:10964719
- A0A0F7CWL3: located in, IDA (part of diencephalon; part of paraventricular nucleus of hypothalamus) PMID:10964719

nuclear speck (cellular component, GO:0016607)
- NXF1: located in, ISS

nucleoplasm (cellular component, GO:0005654)
- EGR1: located in, ISA PMID:9501495

nucleus (cellular component, GO:0005634)
- GAPDH: located in, ISS
- EGR1: located in, ISS; located in, ISA PMID:9501495
- PCNA: located in, ISS
- quWpkci: located in, ISS PMID:11029061
- D7REZ3: located in, ISS
- CLU: located in, ISS
- CSRP1: located in, ISS
- NXF1: located in, ISS
- Q8AYH0: located in, ISS (part of left ovary; part of germinal epithelium of ovary; part of primordial ovarian follicle; part of granulosa cell layer; part of right ovary)
- VDR: located in, ISS
- D7REZ2: located in, ISS
- HSP90AA1: located in, ISS
- quPKCI: located in, ISS PMID:11029061
- MAFA (Transcription factor MafA): located in, EXP PMID:11416124
- SMAD1: located in, ISS
- MYOG: located in, ISS

perikaryon (cellular component, GO:0043204)
- GNIH: located in, IDA (part of paraventricular nucleus of hypothalamus; part of neuron; part of diencephalon; part of midbrain; part of lateral septal complex) PMID:12712318
- OPN5: located in, ISS
- GNRH1: located in, IDA (part of preoptic area; part of oculomotor nerve; part of septum of telencephalon; part of preoptic periventricular nucleus; part of paraventricular nucleus of hypothalamus) PMID:3277716
- A0A0F7CWL3: located in, IDA (part of paraventricular nucleus of hypothalamus; part of neuron; part of diencephalon; part of midbrain; part of lateral septal complex) PMID:12712318

photoreceptor outer segment (cellular component, GO:0001750)
- OPN5: located in, ISS

plasma membrane (cellular component, GO:0005886)
- KITLG: located in, ISS
- P42662: located in, ISS; located in, ISS PMID:22206759
- EPHB2: located in, ISS
- MAPRE1: located in, ISS

protein-DNA complex (cellular component, GO:0032993)
- MYOG: part of, ISS

protein-containing complex (cellular component, GO:0032991)
- ZPA: part of, IDA (part of cell surface) PMID:19846483

proton-transporting ATP synthase complex (cellular component, GO:0045259)
- MT-ATP6: part of, ISS

respiratory chain complex IV (cellular component, GO:0045277)
- MT-CO2: part of, ISS
- MT-CO3: part of, ISS
- MT-CO1: part of, ISS

spindle (cellular component, GO:0005819)
- MAPRE1: colocalizes with, ISS

stereocilium (cellular component, GO:0032420)
- RIPOR2: located in, ISS

stress fiber (cellular component, GO:0001725)
- CSRP1: located in, ISS

11-cis retinal binding (molecular function, GO:0005502)
- OPN5: enables, ISS

14-3-3 protein binding (molecular function, GO:0071889)
- RIPOR2: enables, ISS

DNA binding (molecular function, GO:0003677)
- EGR1: enables, TAS PMID:9501495; enables, ISA PMID:9501495

DNA-binding transcription activator activity (molecular function, GO:0001216)
- MYOD1: enables, ISS
- MYOG: enables, ISS

DNA-binding transcription factor activity (molecular function, GO:0003700)
- EGR1: enables, ISA PMID:9501495; enables, ISS
- MYOG: enables, ISS

E-box binding (molecular function, GO:0070888)
- MYOD1: enables, ISS
- MYOG: enables, ISS

G protein-coupled photoreceptor activity (molecular function, GO:0008020)
- OPN5: enables, ISS

G protein-coupled receptor binding (molecular function, GO:0001664)
- GNIH: enables, IPI with UniProtKB:Q5KSL3 PMID:15642802
- A0A0F7CWL3: enables, IPI with UniProtKB:Q5KSL3 PMID:15642802

MHC class II protein binding (molecular function, GO:0042289)
- Ii2: enables, IDA PMID:23370168
- Ii: enables, IDA PMID:23370168

RNA polymerase II transcription regulatory region sequence-specific DNA binding (molecular function, GO:0000977)
- EGR1: enables, ISA PMID:9501495

actin filament binding (molecular function, GO:0051015)
- TPM1: enables, ISS

all-trans retinal binding (molecular function, GO:0005503)
- OPN5: enables, ISS

arachidonate binding (molecular function, GO:0050544)
- Q9I9P7 (Extracellular fatty acid-binding protein): enables, IDA PMID:21951132

aspartic-type peptidase activity (molecular function, GO:0070001)
- P42662: enables, ISS PMID:22472438

calcium ion binding (molecular function, GO:0005509)
- TNNC1 (Troponin C, slow skeletal and cardiac muscles): enables, ISS

cytochrome-c oxidase activity (molecular function, GO:0004129)
- MT-CO2: enables, ISS
- MT-CO3: enables, ISS
- MT-CO1: enables, ISS

double-stranded methylated DNA binding (molecular function, GO:0010385)
- EGR1: enables, ISS

enterobactin binding (molecular function, GO:1903981)
- Q9I9P7: enables, IDA PMID:21951132

follicle-stimulating hormone activity (molecular function, GO:0016913)
- CGA: enables, ISS

galanin receptor activity (molecular function, GO:0004966)
- GAL: enables, ISS

ghrelin receptor binding (molecular function, GO:0031768)
- GHR: enables, IMP PMID:19615411

glutamic-type peptidase activity (molecular function, GO:0070002)
- P42662: enables, ISS PMID:22472438

glyceraldehyde-3-phosphate dehydrogenase (NAD+) (phosphorylating) activity (molecular function, GO:0004365)
- GAPDH: enables, ISS

growth factor activity (molecular function, GO:0008083)
- VEGFA: enables, IDA PMID:7556923

growth hormone secretagogue receptor activity (molecular function, GO:0001616)
- GHS-R (Growth hormone secretagogue receptor type 1): enables, IMP PMID:19615411

heat shock protein binding (molecular function, GO:0031072)
- HSPA8: enables, IPI with UniProtKB:C7G492, UniProtKB:C7G496 PMID:8423808
- HSP90AA1: enables, IPI with UniProtKB:A0PA16 PMID:8423808

hemi-methylated DNA-binding (molecular function, GO:0044729)
- EGR1: enables, ISS

heparin binding (molecular function, GO:0008201)
- OPN (Osteopontin): enables, IDA PMID:21609000

histone acetyltransferase binding (molecular function, GO:0035035)
- EGR1: enables, ISA PMID:9501495

identical protein binding (molecular function, GO:0042802)
- TPM1: enables, ISS
- NEFL: enables, ISS

light-activated monoatomic ion channel activity (molecular function, GO:0010461)
- OPN5: enables, IMP PMID:20679218

macrophage migration inhibitory factor binding (molecular function, GO:0035718)
- Ii2: enables, ISS

microtubule binding (molecular function, GO:0008017)
- GAPDH: enables, ISS

microtubule plus-end binding (molecular function, GO:0051010)
- MAPRE1: enables, ISS

neuropeptide hormone activity (molecular function, GO:0005184)
- GAL: enables, ISS

nuclear estrogen receptor activity (molecular function, GO:0030284)
- Q8AYH0: enables, ISS

nuclear receptor activity (molecular function, GO:0004879)
- D7REZ3: enables, ISS
- VDR: enables, ISS
- D7REZ2: enables, ISS

oleic acid binding (molecular function, GO:0070538)
- Q9I9P7: enables, IDA PMID:21951132

peptidase activity (molecular function, GO:0008233)
- P42662: enables, ISS PMID:22206759

peptide hormone binding (molecular function, GO:0017046)
- GnIHR: enables, IPI with UniProtKB:A0A0F7CWL3, UniProtKB:Q9DGD4-PRO_0000009947 PMID:15642802
- GHS-R: enables, IMP PMID:19615411

peptidyl-cysteine S-nitrosylase activity (molecular function, GO:0035605)
- GAPDH: enables, ISS

photoreceptor activity (molecular function, GO:0009881)
- OPN5: enables, IMP PMID:20679218

promoter-specific chromatin binding (molecular function, GO:1990841)
- EGR1: enables, ISS
- MYOD1: enables, ISS

protein binding (molecular function, GO:0005515)
- RIPOR2: enables, IPI with UniProtKB:P13590 PMID:17825087
- NEFL: enables, ISS

protein heterodimerization activity (molecular function, GO:0046982)
- TPM1: enables, ISS

protein homodimerization activity (molecular function, GO:0042803)
- TPM1: enables, ISS

protein kinase binding (molecular function, GO:0019901)
- HSP90AA1: enables, IDA (happens during interphase) PMID:8163010

protein sequestering activity (molecular function, GO:0140311)
- CLU: enables, ISS

protein serine kinase activity (molecular function, GO:0106310)
- BRAF (Serine/threonine-protein kinase B-raf): enables, ISS

proton channel activity (molecular function, GO:0015252)
- MT-ATP6: enables, ISS

sequence-specific DNA binding (molecular function, GO:0043565)
- EGR1: enables, ISA PMID:9501495; enables, ISS

steroid binding (molecular function, GO:0005496)
- ESR2 (Estrogen receptor beta): enables, ISS

structural constituent of cytoskeleton (molecular function, GO:0005200)
- NEFL: enables, ISS

transcription cis-regulatory region binding (molecular function, GO:0000976)
- EGR1: enables, ISA PMID:9501495
- JUN: enables, ISS

transmembrane-ephrin receptor activity (molecular function, GO:0005005)
- EPHB2: enables, ISS

type 1 galanin receptor binding (molecular function, GO:0031764)
- GAL: enables, ISS

type 2 galanin receptor binding (molecular function, GO:0031765)
- GAL: enables, ISS

type 3 galanin receptor binding (molecular function, GO:0031766)
- GAL: enables, ISS

tyrosinase activity (molecular function, GO:0004503)
- TYR: enables, ISS

vascular endothelial growth factor receptor binding (molecular function, GO:0005172)
- VEGFA: enables, TAS PMID:7556923

zinc ion binding (molecular function, GO:0008270)
- Q5G1K5: enables, ISS
- EGR1: enables, ISS
- CSRP2 (Cysteine and glycine-rich protein 2): enables, IMP PMID:9722554
